# gamma-glutamylcyclotransferase activity

Organism: Macaca mulatta
Source: Gene Ontology annotations
Aspect: molecular function
Evidence codes: IBA biological aspect of ancestor; IEA electronic annotation

Catalysis of the reaction: (5-L-glutamyl)-L-amino acid = 5-oxoproline + L-amino acid.

Genes annotated directly (3):
- GGCT (gamma-glutamylcyclotransferase): enables, IBA; IEA
- CHAC1 (ChaC glutathione specific gamma-glutamylcyclotransferase 1): enables, IEA
- CHAC2 (ChaC glutathione specific gamma-glutamylcyclotransferase 2): enables, IEA

Identifier: GO:0003839
Synonyms: (5-L-glutamyl)-L-amino-acid 5-glutamyltransferase (cyclizing); gamma-glutamyl-amino acid cyclotransferase activity; gamma-L-glutamylcyclotransferase activity; L-glutamic cyclase activity
Parent terms: is a amidine-lyase activity
